Organism: Drosophila melanogaster
Source: GTRD 18.06
Method: at least one ChIP-seq meta-cluster of the factor in the promoter, -1000 to +100 bp from the transcription start site

Bound genes (974):
kay, tRNA:Gly-GCC-1-1, Dab, tud, CG8414, Dll, NTPase, mRpS16, tRNA:Arg-ACG-1-5, CG3036, lncRNA:CR46085, tRNA:Arg-TCG-2-4, pbl, Hex-A, RNaseMRP:RNA, vib, tRNA:Pro-TGG-1-5, yki, CG8500, ATPsynCF6, Sox21b, B4, lncRNA:CR44805, Amph, mys,
corto, wit, tRNA:Thr-CGT-1-3, RhoGAP71E, N, lncRNA:CR45400, Bicra, wake, HGTX, lbe, CG17834, prage, Acsl, CG30389, CG8281, polo, snRNA:U4:39B, Msp300, kek1, Mad, cindr, tRNA:Gly-TCC-1-2, Sec13, Eip93F, caps,
ara, Myo31DF, sns, Tm1, egr, unc-4, spz, Gadd45, for, Rh5, CG11658, CG32264, mir-14, Vha100-2, Snx27, Pgant9, Galk, Eip78C, CG17544, Mhcl, tRNA:Gly-GCC-1-2, tna, tko, bbg, dnc,
stwl, Vha16-1, Hr4, par-1, RpS19b, tRNA:Leu-CAG-1-5, Ero1L, SecS, milt, sick, CG4174, sgg, Spec2, lncRNA:CR44966, tRNA:Gly-GCC-1-5, alt, Nup58, tRNA:Gly-GCC-1-3, unc-5, AttD, CG30089, Cln7, Dif, tRNA:iMet-CAT-1-4, tkv,
pst, Wsck, fog, grn, asRNA:CR44293, CG8468, CG9815, Tl, CG3104, Scsalpha2, Dfd, by, MFS10, CG46311, Rgl, HmgD, lncRNA:iab8, CG1142, CG4733, tRNA:Ala-CGC-1-1, Eip75B, eas, Ufd1, CG31038, tRNA:iMet-CAT-1-1,
fs(1)N, tRNA:Val-AAC-2-4, pes, eyg, snoRNA:Me28S-U2134b, CG13085, Dr, lncRNA:CR43837, CycE, smash, FBgn0261014, msi, lncRNA:CR45363, shot, sd, blot, Rop, CG31279, CG6287, lncRNA:CR45962, nub, sima, asRNA:CR46082, Eip74EF, shn,
arm, CG33170, fz2, CG42663, CG14322, tRNA:Phe-GAA-1-6, CG10348, Rac2, smg, Arf6, lncRNA:CR44299, Sin3A, scyl, CG10365, asRNA:CR45135, tRNA:Gly-GCC-1-12, CG42788, inv, Pka-C1, Dys, mars, tRNA:Pro-AGG-1-1, FBgn0038035, Glyp, erm,
CR18217, esc, Poxm, mir-4968, wrd, Nost, mir-4955, Svil, tRNA:Ala-TGC-1-1, tRNA:Trp-CCA-2-4, Zasp52, rdx, CG2310, CG6006, ct, Or88a, lncRNA:CR44727, CG6983, Snoo, bun, CG3918, dve, Samuel, mid, CG42747,
E(spl)mdelta-HLH, Tsp66E, tRNA:Ser-TGA-2-1, FBgn0037645, Sfxn2, cwo, Mmp2, Swip-1, hh, tRNA:Gly-GCC-1-13, jdp, snoRNA:Psi18S-176, scf, SoxN, Tpst, Drgx, CG44838, mir-2493, SH3PX1, CG2924, larp, tRNA:Glu-CTC-3-9, pHCl-1, CG31223, CG6785,
asRNA:CR44996, Traf4, fs(1)h, Eip63E, tRNA:Pro-CGG-2-3, CG12828, mol, lncRNA:CR43857, ced-6, Socs36E, bi, CG42260, emp, chrb, tRNA:Tyr-GTA-1-8, tRNA:Ser-GCT-2-4, RpS4, otk2, Obp99b, fd96Cb, gish, oc, tup, CG3726, CG43293,
mamo, lncRNA:CR44206, cic, DAAM, Diedel, fs(2)ltoPP43, LanB2, Lk6, ush, betaCOP, numb, Spt-I, Rubicon, CG3556, lncRNA:CR44032, Vrp1, asRNA:CR45121, pyd, frtz, CG2747, CG12054, rau, CG13501, bel, tRNA:Ala-TGC-2-1,
tRNA:Leu-TAG-1-2, lncRNA:CR43651, tRNA:Val-AAC-2-1, disco-r, twi, CG17746, mab-21, snRNA:U1:95Ca, CG8249, CG4238, CG31522, CG9003, Dhit, CG3626, RpS28a, Idgf2, bark, Vps33B, dally, ATPsynC, DnaJ-H, lncRNA:CR44209, CG17078, tRNA:Glu-CTC-2-3, FBgn0037636,
Hr3, Jupiter, rib, Tailor, lncRNA:CR30055, Shrm, CG33453, lncRNA:CR44933, asRNA:CR43629, fray, p47, Plp, jigr1, 14-3-3zeta, mam, tRNA:Cys-GCA-1-3, IP3K1, Rtnl1, CG2865, Ent2, mir-8, vkg, sncRNA:CR43701, lncRNA:CR45643, Men,
eIF2Bbeta, lncRNA:CR44717, jim, ss, SNF4Agamma, lz, RhoL, Fas3, ras, lncRNA:CR45355, Rab32, CG3358, Arts, Fer2LCH, mir-303, lncRNA:CR44999, CG5180, Inx3, lncRNA:CR13130, FBgn0261381, HmgZ, lncRNA:CR44733, Scr, Irk1, CG8230,
tRNA:Glu-CTC-3-3, tRNA:Trp-CCA-2-3, CG9932, snoRNA:Me28S-U2134a, tRNA:Ala-CGC-1-2, Ptx1, FBgn0261353, CG3829, Tsp42Ee, CG13380, east, Rack1, Bacc, Hakai, hid, CrebA, COX7AL2, rn, Argk1, beat-IIIc, mfas, Galphai, ro, tRNA:Thr-AGT-1-2, tRNA:Asn-GTT-1-10,
gro, tRNA:Leu-AAG-1-1, Drat, pnt, Tret1-1, dikar, ken, tRNA:Asn-GTT-1-8, CG33155, Ube4B, tRNA:Ala-CGC-1-3, dac, Act5C, Mnt, Nt5b, ey, tin, Gdap2, lncRNA:CR45609, Trmt6, 14-3-3epsilon, hppy, egh, Vha55, nuf,
Dlg5, ATP8A, Elp6, lncRNA:CR45564, Vha13, sut1, ckn, Pdk1, ph-p, Rtel1, MtnA, eg, CG13560, Spn43Aa, Cam, CG9331, tacc, nsl1, tRNA:Trp-CCA-2-6, vsg, bib, tRNA:Leu-AAG-1-3, Cpes, mld, pk,
mir-34, CG4496, lncRNA:CR44714, Sirup, tmod, bab2, Gs1, blow, ems, asRNA:CR43426, mfr, Myc, Nt5c, CG7694, snoRNA:Psi28S-2622, CG18135, CG7120, tRNA:Asp-GTC-1-5, simj, Hs6st, Ten-m, mib1, tRNA:Thr-CGT-1-2, elav, twz,
tai, CG3638, lolal, Tis11, CG6959, sea, Ugt316A1, CG6094, tRNA:Thr-AGT-1-5, mir-4978, CG11362, Sk2, Lasp, grp, Toll-7, Fatp1, Ak3, bcd, tRNA:iMet-CAT-1-2, tRNA:Pro-AGG-1-4, Duox, SCaMC, CG13484, lncRNA:CR32027, ko,
CG34299, CG1998, pico, CR45716, otp, lncRNA:CR43945, Mfe2, lncRNA:CR44938, CG42673, Vsx1, lawc, noc, tRNA:Pro-AGG-1-2, Fmr1, GstE12, skd, tRNA:Ser-GCT-1-1, Gli, drl, tRNA:Ser-TGA-1-1, Axn, Not1, lncRNA:CR31044, elm, mir-4949,
hang, zf30C, tRNA:Val-CAC-2-5, lncRNA:CR46258, klu, Gbs-76A, tRNA:Glu-CTC-3-1, tRNA:Leu-CAA-2-3, lncRNA:CR44178, Gpat4, Df31, Atpalpha, tRNA:His-GTG-1-4, egl, ec, kra, whd, Axud1, CG11030, cad, Wdr62, Oda, FBgn0003888, CG5521, Syp,
mthl10, Got2, Fatp3, CheB38c, CG8036, tRNA:Met-CAT-1-2, Pvf1, cg, CG14710, RpL13A, CG9171, CycB3, sm, Gyc76C, tow, CG30377, tRNA:Lys-CTT-1-12, Cftr, Mgat2, Inos, CG15528, vg, snoRNA:Me28S-A1322, CG42340, tRNA:Ala-AGC-2-1,
CG11825, CG17646, tRNA:His-GTG-2-1Psi, CG5149, CG17681, btd, fng, CG7655, stg, UQCR-Q, IntS6, MED27, Nup205, Shmt, PCB, Jasper, Inx2, l(3)neo38, stx, sdk, CG2059, eEF1alpha1, Lac, CG6685, GLaz,
Fkbp59, CG12402, Sec63, Pgant4, T48, lncRNA:CR34335, drk, ssp3, Serinc, Sema1a, fabp, Arc1, Klp98A, M7BP, blw, Tet, px, mRpL53, tRNA:Ile-AAT-1-4, smal, Frl, E23, sowah, Adss, FBgn0015393,
mir-4985, CG11034, zormin, Indy, wnd, sens-2, drongo, asRNA:CR44866, CG46321, tRNA:Glu-CTC-3-2, Prx2, CG14053, Pak, Glut4EF, CG13631, Grip, RpS21, E(spl)m7-HLH, htl, Rho1, CG18766, Pli, tRNA:Gln-CTG-2-2, lncRNA:CR33963, CG7156,
CG5087, E5, tRNA:Tyr-GTA-1-7, jvl, snoRNA:CG31191-a, lncRNA:marge, pum, lncRNA:CR45717, lncRNA:CR46090, FBgn0004364, FER, aos, CG7029, FASN1, eIF2Bepsilon, tRNA:Met-CAT-1-1, CG11050, Abl, asRNA:bsAS, Atg8a, lncRNA:CR45693, Ugalt, eff, D19B, moody,
slp1, Pdp1, lncRNA:CR46006, Pu, tRNA:Ile-AAT-1-5, lab, snoRNA:Psi28S-3327a, ctrip, CG31710, Cul5, tRNA:Gln-CTG-2-3, lncRNA:CR45364, Dph4, slv, Ptpmeg2, Dgk, Dronc, Sur-8, yuri, Pino, CG5068, shep, CG33144, CG6051, gsb-n,
nrv1, KP78a, tRNA:Thr-AGT-1-4, lncRNA:CR45183, InR, wech, CG43116, bol, ps, tRNA:Ile-AAT-1-6, CG4199, Lrr47, mir-9377, otk, Cyt-b5, CG6424, tun, lbl, sdt, Delta, Ptp99A, tRNA:Leu-CAG-1-8, Hr38, tRNA:Leu-CAG-1-1, Mpcp2,
Pkn, smo, CG4267, opa, Su(dx), snoRNA:U3:54Ab, elB, Mes2, tRNA:Thr-TGT-2-3, alpha-Est10, RpL23A, sbb, CG4286, rhea, CG5569, MED25, pxb, tRNA:Phe-GAA-1-5, Pgk, LanA, plum, Trp1, olf413, cnc, Fer1HCH,
CG8155, Alp12, CG12896, snoRNA:Dek-a, Kdm2, lncRNA:CR44904, Snp, salm, ana, CG34347, CG5235, SREBP, Rbp6, Sox14, lncRNA:CR44713, robo2, PAN2, pnr, tRNA:Ile-AAT-1-8, Fkbp14, edl, AnxB11, tRNA:Asn-GTT-1-7, tRNA:Gln-TTG-2-1, NetA,
kuz, cib, srp, CG1146, lncRNA:CR43900, Dscam1, CG3961, mir-279, cbt, jar, svp, lncRNA:CR46336, Treh, spri, Tollo, trol, CG34021, CG5888, snoRNA:Psi28S-3342, glec, tRNA:Asp-GTC-1-4, Nadk1a, tRNA:Thr-AGT-2-1, rols, lncRNA:CR46075,
C15, side-V, CG1354, Syn2, CG9945, jumu, mub, en, cno, CG12768, lectin-22C, rgn, toy, aop, ftz-f1, Psc, Gdh, tRNA:Ile-AAT-1-3, RapGAP1, Men-b, Hsp70Ba, lace, CG5292, Mob2, Smyd4-3,
CG12206, Nedd4, snoRNA:hts-a, Rgk1, mthl5, lncRNA:CR45939, gudu, Rala, tRNA:Ser-CGA-1-4, lilli, lola, csw, CG43954, Dic1, Galphao, EMC5, Socs16D, lncRNA:CR43431, Polr1D, AIMP1, tRNA:Leu-CAA-2-1, FBgn0284250, wg, Ras64B, CG15717,
tRNA:Ala-AGC-2-8, kn, E2f1, tRNA:Arg-ACG-1-3, GstS1, GEFmeso, dsx, D, Ip6k, tRNA:Val-AAC-2-2, lncRNA:CR45650, croc, loco, tRNA:Thr-AGT-1-6, KP78b, glob1, tRNA:Arg-TCT-1-1, Set2, Tsp42Ed, ttk, Cbp20, tou, lbm, CG3919, Mct1,
CG31493, Cad86C, CG42637, fax, CAP, Npc2a, PAN3, Snx3, aralar1, Mrp4, tRNA:Met-CAT-2-1, ebd1, lncRNA:CR43650, Pax, Atox1, MsrA, CG3097, CG33474, Gr97a, CG7227, fz, tRNA:Leu-TAG-1-1, jing, tRNA:Trp-CCA-2-5, Ald1,
Tlk, lncRNA:CR44619, lncRNA:CR45552, CG4970, tRNA:Leu-CAG-1-6, Fur1, CG2519, Itpr, CG8180, CG12895, CG46310, CG12290, AGO1, Adar, lncRNA:CR44589, smp-30, caup, SmD3, aus, pdgy, CG6329, CG14253, lncRNA:CR44444, CG6966, Exn,
heca, Optix, tRNA:Thr-AGT-1-7, dod, Rtca, mir-982, abd-A, a, alphaTub84B, CadN, atl, Moe, fbp, Ubc6, CG32369, CG3847, CG7985, lncRNA:CR45805, NFAT, Gug, Pde8, Prosap, tRNA:Ser-GCT-2-5, Baldspot, CG13917,
inaE, FBgn0038341, tRNA:iMet-CAT-1-5, Doc1, chif, Tpi, Akap200, Sar1, sr, CG13252, NaPi-III, Pde11, CG14505, lncRNA:CR45196, CG2082, Dyrk2, Zmynd8, Prps, Alh, Btk, MP1, Eglp4, MFS3, Esyt2, Mcr,
kek5, lncRNA:CR44499, RpL22, DPCoAC, Rab5, lncRNA:CR43130, red, mtgo, EcR, tRNA:Phe-GAA-1-4, BTBD9, lncRNA:CR45267, Ocrl, ena, CheB93b, CG12769, CG7656, dco, Hil, CG1677, tey, ptc, Hsp22, CG33169

Factor: Brca2 (BRCA2, DNA repair associated)
